Organism: Homo sapiens
Source: Harmonizome dataset GeneRIF Biological Term Annotations
Set type: biological term
Association: gene-biological term associations from literature-supported statements describing functions of genes
Measurement: association by literature curation

Genes (1162):
ABCA1, ABCA2, ABCA4, ABCA7, ABCB1, ABCB11, ABCC2, ABCC8, ABCG2, ABCG5, ABCG8, ABL1, ABO, ACAP1, ACE, ACE2, ACO1, ACSL3, ACSL4, ACTN4, ACVR1, ADAM12, ADAM15, ADAM17, ADAM33,
ADD1, ADGRV1, ADH4, ADIPOQ, ADM, ADORA3, ADRA1A, ADRA1B, ADRA2A, ADRB1, ADRB2, ADRB3, ADRM1, AGAP2, AGER, AGPAT2, AGT, AGTR1, AHR, AHSG, AKT1, AKT2, ALCAM, ALK, ALKBH8,
ALOX12B, ALOXE3, ALS2, ANKK1, ANXA5, AOC3, AP2M1, APC, APEX1, APH1A, APOA1, APOBEC3G, APOC1, APOE, APOH, APP, AQP3, AQP4, AQP8, AQP9, AR, AREG, ARF1, ARF6, ARHGAP5,
ARID1A, ARX, AS3MT, ASS1, ATF6, ATM, ATOX1, ATP13A2, ATP1A1, ATP1B1, ATP2A3, ATP2B4, ATP2C1, ATP7B, ATP8B1, ATR, ATXN1, ATXN3, AUH, AVP, AVPR1A, AZIN2, B2M, B3GAT1, BACE1,
BAD, BAG3, BAMBI, BARD1, BCHE, BCL11A, BCL11B, BCL2, BCL2L1, BCL2L11, BCR, BDNF, BECN1, BGLAP, BICD1, BICD2, BIN1, BIRC5, BIRC7, BMP7, BMPR2, BRAF, BRAP, BRCA1, BRCA2,
BSG, BTBD10, BTBD9, BTG2, BTK, BUB1, C1QA, C1QBP, C9orf72, CA2, CA9, CACNA1A, CACNA1C, CACNA1D, CACNA1F, CALCA, CAMK1, CAMK1D, CAMP, CANX, CAPN10, CAPZA1, CARD9, CASP3, CASP6,
CASP8, CASP9, CASQ2, CAT, CAV1, CBX7, CC2D1A, CCL2, CCL20, CCL3L1, CCL5, CCL8, CCNA2, CCNB1, CCND1, CCND3, CCNE1, CCNG1, CD14, CD163, CD177, CD2, CD200, CD207, CD24,
CD248, CD28, CD2AP, CD36, CD38, CD40, CD44, CD59, CD70, CD74, CD81, CDC14A, CDC14B, CDC25C, CDC42, CDCA8, CDH1, CDH3, CDH5, CDK1, CDK10, CDK2, CDKN1A, CDKN1B, CDKN2A,
CEACAM3, CEBPA, CEBPB, CENPF, CERS6, CES1, CFH, CFHR1, CFTR, CGA, CHCHD6, CHD7, CHD8, CHEK1, CHI3L1, CHMP2B, CHN1, CHRFAM7A, CHRM5, CHRNA1, CHRNA4, CHRNA6, CHRNA7, CHRNB2, CKMT2,
CLCN2, CLCNKA, CLEC4C, CLEC4M, CLEC7A, CLOCK, CNR1, CNR2, CNTF, CNTN5, COL18A1, COL1A1, COL7A1, COL9A2, COL9A3, COMT, COPS5, COQ2, CORIN, CPA6, CR2, CRK, CRKL, CRP, CRTC1,
CRYAA, CRYAB, CRYGD, CSE1L, CSF3, CSK, CSNK2A1, CTLA4, CTNNA3, CTNNB1, CTNND2, CTSD, CTSK, CUEDC2, CX3CL1, CX3CR1, CXCL12, CXCL16, CXCL8, CXCR4, CYC1, CYGB, CYP11B1, CYP11B2, CYP19A1,
CYP1A1, CYP1B1, CYP2B6, CYP2D6, CYP3A4, CYP3A5, CYP4F22, CYP4V2, CYTH1, D2HGDH, DAPK1, DAXX, DCLRE1B, DDB2, DDIT3, DEPDC1B, DES, DGKH, DHODH, DICER1, DIS3, DISC1, DKK1, DLC1, DLK1,
DLL4, DMAP1, DMPK, DNAJB1P1, DNAJB2, DNASE1, DNM1L, DNMT3A, DNMT3B, DPAGT1, DPP4, DPY30, DRD1, DRD2, DRD3, DRD4, DSC3, DTNBP1, DUSP1, DUSP6, DUSP8, ECE1, ECT2, EDN1, EFEMP2,
EFHC1, EFHD2, EGFR, EIF2B2, EIF4A1, EIF4A2, ELAVL1, ELK3, ELN, ELP3, ELSPBP1, EML4, ENPP2, ENSA, EPAS1, EPM2A, ERBB2, ERCC1, ERCC2, ERCC4, ERCC6L, ERG, ERLIN2, ERVW-1, ESR1,
ESR2, ETM2, EYS, EZR, F10, F13A1, F2, F2RL1, F5, F8, F9, FABP4, FANCB, FANCD2, FAS, FASN, FBN1, FCAR, FCER1A, FCER1G, FCGR2A, FCGR3A, FCN2, FGB, FGF2,
FGFR1, FGFR2, FGFR3, FIBCD1, FKBP10, FKBP5, FLCN, FLG, FLT1, FMO1, FNDC5, FOXC1, FOXC2, FOXH1, FOXO3, FOXP1, FOXP2, FOXP3, FOXQ1, FRMD7, FSHB, FSHR, FSTL1, FSTL3, FTL,
FTO, FUS, FUT3, FUT8, FXN, FZD4, G0S2, G6PD, GABRG2, GADD45A, GALT, GANC, GATA4, GATA5, GC, GDF15, GGT1, GH1, GHRL, GJA1, GJA3, GJA5, GJB1, GJB2, GLC1C,
GLE1, GLO1, GLRA1, GMIP, GNAS, GNB1L, GNB3, GNRHR, GP1BA, GP1BB, GP5, GP6, GP9, GPR143, GPR39, GPR83, GPX4, GRB7, GRIK5, GRIN2A, GRIN2B, GRIN3A, GRM1, GRM5, GRN,
GSDMA, GSDMB, GSK3B, GSTA4, GSTM1, GSTM3, GSTP1, GSTT1, GUCA1A, H3-4, HABP2, HAMP, HAS2, HBA1, HBB, HBG2, HCRTR1, HCRTR2, HDAC10, HDLC3, HDLCQ2, HFE, HHEX, HIF1A, HIPK3,
HJV, HK1, HLA-A, HLA-B, HLA-DPB1, HLA-DQA1, HLA-DQB1, HLA-DRB1, HLA-DRB3, HLA-DRB4, HLTF, HMGA2, HMGB1, HMGCL, HMGCR, HMOX1, HNF1A, HNF1B, HNF4A, HNRNPA1, HNRNPK, HOXB9, HOXC10, HOXC5, HPN,
HRAS, HRH1, HRH2, HSD11B2, HSP90AA1, HSPA4, HSPB1, HSPB2, HSPB8, HSPD1, HTR1A, HTR1B, HTR1D, HTR2A, HTR2C, HTRA2, HTT, IAPP, ICAM1, ID1, IDE, IDH2, IFNA1, IFNB1, IFNG,
IFNGR1, IFNL1, IFNL3, IFRD1, IGF1, IGF1R, IGFBP2, IGFBP3, IGHMBP2, IGKC, IGL, IKBKB, IL10, IL15, IL15RA, IL17A, IL18, IL1A, IL1B, IL1RN, IL2, IL22, IL24, IL25, IL27,
IL2RA, IL3, IL33, IL6, IL6R, ILK, IMMT, ING5, INHA, INHBA, INS, INSL3, INSL4, INSR, INVS, IPPK, IRF5, ITGA2, ITGA3, ITGAL, ITGAM, ITGB1, ITGB2, ITLN1, ITM2B,
ITPKC, IZUMO1, JADE1, JAK1, JAK2, JUN, KCNA5, KCNH2, KCNJ11, KCNJ2, KCNK18, KCNQ1, KCNQ1OT1, KCNV2, KCTD18, KDM5C, KDM6A, KDR, KEAP1, KIF1B, KIF3A, KIF6, KIR2DL4, KIT, KL,
KLF4, KLK3, KMT2A, KPNA2, KRAS, KRT7, LAMP2, LASP1, LDHA, LDLR, LEF1, LEP, LEPR, LGALS9, LGI1, LGI4, LIN28A, LIN28B, LIN9, LINC00473, LIPG, LMNA, LMNB1, LORICRIN, LOXL2,
LPL, LRIG1, LRP2, LRRK2, LRRTM1, LRRTM2, LTF, MACROH2A1, MAF1, MAML2, MAN1B1, MAOA, MAP1LC3A, MAP1LC3B, MAP3K8, MAPK1, MAPK10, MAPK14, MAPK3, MAPK7, MAPK9, MAPT, MARCKSP1, MAT1A, MAT2A,
MBL2, MC1R, MC3R, MCHR1, MCL1, MCM2, MCM3, MCM7, MCPH1, MDM2, MECP2, MED12, MED8, MERTK, MET, MFHAS1, MGMT, MICU1, MID1, MIEN1, MIF, MIR101-1, MIR141, MIR145, MIR146A,
MIR155, MIR181A1, MIR182, MIR183, MIR196A2, MIR204, MIR210, MIR214, MIR92A1, MITF, MKI67, MKS1, MLH1, MME, MMP1, MMP13, MMP14, MMP2, MMP28, MMP3, MMP9, MOV10L1, MPO, MS4A2, MSR1,
MST1R, MTHFR, MTMR7, MTOR, MTSS1, MUC1, MUC5AC, MYBL2, MYC, MYH14, MYH2, MYH7, MYO5A, MYO5B, MYO6, MYO7A, MYOZ2, MZF1, NADSYN1, NAMPT, NANOG, NARF, NAT1, NAT2, NBN,
NBR1, NDUFA1, NDUFA13, NDUFV1, NEDD4L, NEFH, NF1, NFKB1, NFKB2, NGB, NGF, NIPA1, NKX2-5, NLRP3, NOD2, NODAL, NOG, NOS1, NOS2, NOS3, NOTCH1, NOVA1, NPC1, NPHS1, NPPB,
NQO1, NR3C1, NR3C2, NRBP1, NRF1, NRP1, NTRK3, NUMB, NUPR1, NXN, OBSL1, OCLN, OGG1, OGT, OLA1, OLFM3, OLR1, OPA1, OPA4, OPRD1, OPRM1, ORAI1, ORAI2, ORAI3, ORC1,
OSCAR, OSM, OTSC5, OTX2, OXT, OXTR, P2RX7, P2RY1, P2RY12, PACRG, PARD6A, PARK7, PARP1, PATL1, PAX2, PAX3, PCK2, PCNA, PCSK1, PCSK9, PDCD1, PDCD4, PDCD5, PDE3B, PDE4D,
PDE8B, PDGFC, PDGFRA, PDGFRB, PDIA2, PDZK1IP1, PECAM1, PFKFB2, PGAP3, PGF, PGR, PGRMC1, PHEX, PHF8, PIGR, PIK3CG, PINK1, PINX1, PITX2, PJA2, PKD1, PKD2, PKHD1, PKN1, PKN2,
PKN3, PKP4, PLA2R1, PLAG1, PLAGL1, PLAT, PLAU, PLAUR, PLCD1, PLEC, PLIN2, PLOD3, PNMT, PNP, POMGNT1, POMT1, PON1, PON2, POR, POT1, POU3F4, POU4F3, POU5F1, PPARA, PPARG,
PPARGC1A, PPID, PPME1, PPP1R1B, PPP2CA, PRDX2, PREX1, PRF1, PRG4, PRH1, PRKAA1, PRKAB1, PRKACA, PRKAR1A, PRKCI, PRKN, PRM1, PRM2, PRNP, PROC, PROM1, PRPF3, PRPF31, PRRT2, PRSS1,
PRTN3, PSCA, PSEN1, PSEN2, PSIP1, PSMB4, PSMD9, PTEN, PTGES, PTGIS, PTGS2, PTH, PTHLH, PTK2, PTPN13, PTPN6, RAB1A, RAB27A, RAB43, RAB6B, RAB6C, RABL6, RAC1, RAD51, RAF1,
RAG1, RARB, RASGRP2, RB1, RBL1, RBM6, RBP4, RECK, REG1A, RELA, RELN, RET, RETN, RFC1, RFX4, RHCE, RHD, RHO, RHOA, RHOC, RLS4, RNASEL, RNF31, RNLS, RO60,
ROGDI, RP2, RPGR, RPL26, RPS19, RPS6KA2, RRAS, RS1, RUNX1, RUNX2, RUNX3, RXFP2, RYR1, S100A7, S100A8, S100A9, S100B, S1PR1, S1PR5, SAA1, SCA20, SCD, SCN1B, SCN2A, SCN4A,
SCN5A, SDC4, SDHA, SEC63, SELE, SELP, SEPTIN9, SERPINA1, SERPINA12, SERPINB5, SERPINB9, SERPINE1, SERPINF1, SETD1A, SGK1, SH3KBP1, SH3TC2, SHBG, SHC1, SIK2, SIN3A, SIRT1, SKP2, SLC12A1, SLC12A8,
SLC12A9, SLC16A1, SLC17A1, SLC18A2, SLC1A3, SLC20A2, SLC22A1, SLC22A2, SLC25A12, SLC25A4, SLC2A1, SLC2A4, SLC30A9, SLC45A2, SLC6A3, SLC6A4, SLC7A11, SLC7A5, SLC9A1, SLC9A3, SLCO1B1, SLCO1B3, SLITRK1, SLX4, SMARCB1,
SMOC2, SMPD4, SMUG1, SNAI2, SNAP25, SNCA, SNRNP200, SOCS1, SOCS3, SOD1, SOX10, SOX2, SOX3, SP3, SPAST, SPATS2L, SPHK1, SPINK1, SPINT1, SQSTM1, SRC, SRD5A1, SRD5A2, SREBF2, SRF,
SRGAP2, SRSF1, SST, STARD3, STAT1, STAT3, STIM1, STK11, STMN1, SUGT1, SULT1A1, SYNJ1, TAF15, TAP1, TAP2, TARDBP, TCAP, TCTN2, TEAD1, TECTA, TEKT2, TERC, TERT, TF, TFAP2A,
TFF1, TFR2, TGFB1, TGFBR2, TGM4, THBS1, THBS2, THBS4, THRA, THRB, TIMP1, TIMP3, TK2, TLK1, TLK2, TLR3, TLR4, TLR7, TLR9, TLX1, TLX3, TMPRSS11D, TMPRSS2, TNC, TNF,
TNFRSF12A, TNFRSF13C, TNFRSF1A, TNFRSF1B, TNFSF12, TNFSF15, TNNC1, TNNI3, TNNT2, TOB1, TOB2, TOMM70, TOP1, TOP2A, TOPORS, TOX4, TP53, TP63, TPH1, TPMT, TPX2, TRIM28, TRIM5, TRPA1, TRPC5,
TRPC6, TRPM1, TRPM2, TRPM6, TRPM8, TRPV1, TRPV4, TRPV6, TSG101, TSN, TTLL12, TUBB3, TUBG1, TULP1, TWIST2, TWNK, TXNRD1, TYMP, UBE2D1, UBE2D2, UBE2Q2, UCHL1, UCP2, UGT1A1, UHRF1,
USF1, USH1C, USH1K, VAPB, VCAM1, VDR, VEGFA, VHL, VIPR1, VKORC1, VLDLR, VMA21, VWF, WARS1, WDPCP, WDR62, WDR82, WEE1, WFS1, WIF1, WNT1, WNT4, WNT5A, WRAP53, WT1,
WWC1, WWOX, XIAP, XPC, XRCC1, XRCC3, YBX1, YY1, ZBTB33, ZEB1, ZNF143, ZNF146

Set: linked
